Set: tRNA wobble uridine modification (GO:0002098)
Species: Caenorhabditis elegans
Database: WormEnrichr library GO Biological Process 2018
Set type: genes annotated to a Gene Ontology biological process

Genes (12):
mtcu-1 moc-3 elpc-3 mtcu-2 F46B6.4 elpc-1 tut-2 alkb-8 C35D10.12 mttu-1 dph-3 tut-1
